Gene list: Oculo-dento-digital syndrome
Species: Homo sapiens
Database: Enrichr library DisGeNET
Set type: genes associated with a disease
Resource: https://www.disgenet.org

Genes (20):
- PTCH2 (patched 2)
- LMNA (lamin A/C)
- TWIST2 (twist family bHLH transcription factor 2)
- EYA4 (EYA transcriptional coactivator and phosphatase 4)
- TP53 (tumor protein p53)
- PTPN3 (protein tyrosine phosphatase non-receptor type 3)
- BMP2 (bone morphogenetic protein 2)
- HCCS (holocytochrome c synthase)
- SUFU (SUFU negative regulator of hedgehog signaling)
- GJA1 (gap junction protein alpha 1)
- MMRN1 (multimerin 1)
- CYP1B1 (cytochrome P450 family 1 subfamily B member 1)
- PAX6 (paired box 6)
- NF1 (neurofibromin 1)
- NRP1 (neuropilin 1)
- PTCH1 (patched 1)
- STK11 (serine/threonine kinase 11)
- ALDH1A1 (aldehyde dehydrogenase 1 family member A1)
- SHH (sonic hedgehog signaling molecule)
- TGFBR1 (transforming growth factor beta receptor 1)
